# leukocyte activation (GO:0045321)

Organism: Mus musculus
Source: miEAA, GO Annotations indirect mature

microRNAs (12):
mmu-miR-10a-5p, mmu-miR-10b-5p, mmu-miR-139-5p, mmu-miR-1955-5p, mmu-miR-3082-5p, mmu-miR-3090-3p, mmu-miR-3102-3p, mmu-miR-339-5p, mmu-miR-466i-3p, mmu-miR-5113, mmu-miR-665-3p, mmu-miR-706
